Organism: Drosophila melanogaster
Source: FlyBase phenotype annotations (phenotypic class, or the anatomical structure affected)

Genes whose perturbation gives this phenotype (6):
- Egfr (Epidermal growth factor receptor): Egfr<f2> PMID:9693134
- gsb (gooseberry): gsb<hs.PZ> PMID:7630418
- N (Notch): N<55e11> (somatic clone) PMID:19782677
- numb (numb): numb<15> PMID:16139215
- SoxN (SoxNeuro): SoxN<GA1192> PMID:12183372; SoxN<U6-35> PMID:12183374
- vnd (ventral nervous system defective): vnd<6> PMID:8050360; vnd<6> PMID:9832511

Phenotype: neuroblast MP2
Midline precursor cell that forms during the first wave of delamination in the medial column and divides only once (Schmid et al., 1999). In the embryo, one of these cells can be found in each hemisegment from S3-A10 and three are found in S1 (Birkholz et al., 2013; Urbach et al., 2016). In abdominal and thoracic segments, it produces the intersegmental interneurons dMP2 and vMP2 (Schmid et al., 1999).
Identifier: FBbt:00001382
Parent terms: is a stage 1 neuroblast; is a segmentally-repeated neuroblast
